# abnormal protein localization to endoplasmic reticulum with cytoplasmic aggregation

Organism: Schizosaccharomyces pombe
Source: PomBase single-locus phenotype annotations

A cell phenotype observed in the vegetative growth phase of the life cycle in which the localization of a protein to the endoplasmic reticulum is abnorma and some of the protein is present in the cytoplasmic aggregates instead.

Genes whose perturbation gives this phenotype (1):
- oca3 (TPR repeat-containing protein Oca3): oca3delta (deletion, microscopy) PMID:40124504

Identifier: FYPO:0008406
Parent terms: is a abnormal protein localization to endoplasmic reticulum during vegetative growth
